# serine-type carboxypeptidase activity (GO:0004185)

Organism: Caenorhabditis elegans
Source: WormEnrichr library Coexpression Predicted GO Molecular Function 2018
Set type: genes predicted for the term from their co-expression with genes already linked to it

Genes (186):
aat-6, abhd-3.2, abt-4, AC3.5, acl-7, aco-2, acox-1.2, acox-1.4, acox-1.5, ads-1, aldo-1, alh-12, alh-3, alh-6, amt-4, anmt-2, apy-1, aqp-7, aqp-8, asb-2, asg-2, asp-1, asp-2, asp-3, asp-5,
asp-6, B0303.11, bar-1, bcat-1, best-14, bli-3, C04E12.4, C05C8.7, C14H10.3, C18B2.5, C26B9.5, C31H5.6, C38H2.2, C45E5.1, cah-4, cept-1, cest-1.2, cest-13, cest-2.2, cpna-1, cpr-4, cpr-5, cpz-2, csq-1, ctsa-1.1,
ctsa-1.2, ctsa-2, ctsa-3.1, ctsa-4.1, cyp-33C9, cyp-35A2, daf-22, daf-9, dhcr-24, dhs-3, dnpp-1, dpyd-1, ech-5, eelo-2, elo-2, elo-3, elo-5, elo-6, eppl-1, eps-8, exc-15, F09E5.3, F19C7.2, F22E12.1, F32H5.1,
F35C8.5, F56F10.1, fard-1, fshr-1, fut-8, gba-1, gba-4, gcp-2.1, gcst-1, ges-1, gldc-1, glt-1, gly-5, gly-8, gon-1, got-1.2, gst-36, gta-1, haao-1, haf-4, haf-9, hex-2, him-4, hmit-1.3, hpd-1,
hrg-7, hyl-2, inx-16, ipgm-1, itr-1, K02F3.2, K12H4.7, kat-1, kcc-1, kcc-2, ketn-1, lev-11, ltah-1.2, mca-2, mct-3, mct-4, mppa-1, mrp-1, mrp-3, mup-2, mxl-3, myrf-1, nas-37, nep-2, nhr-8,
nhx-2, nhx-8, nkb-3, oatr-1, pbo-4, pcp-1, pcp-2, pcp-3, pcp-4, pept-1, pgp-12, pgp-3, pmt-1, pmt-2, prdh-1, R07E3.1, R09F10.1, rhr-1, sdha-1, slc-36.2, slcf-1, sma-5, spl-1, sulp-7, T10H10.2,
T16G12.1, tba-4, tdo-2, tnt-2, tpi-1, trak-1, twk-34, ugt-12, ugt-16, ugt-17, ugt-2, ugt-21, ugt-22, ugt-44, ugt-48, ugt-58, ugt-65, unc-54, vha-11, vha-12, vha-16, vha-4, vha-5, vha-6, Y16B4A.2,
Y32F6A.4, Y32F6A.5, Y32F6B.1, Y47G6A.19, Y47G6A.5, Y7A5A.1, ZC434.9, zip-3, zipt-13, zipt-2.1, zmp-3
